Organism: Mus musculus (genes given as human orthologs)
Source: Harmonizome dataset Allen Brain Atlas Adult Mouse Brain Tissue Gene Expression Profiles
Set type: tissue
Association: gene-tissue associations by differential expression of gene across tissues
Measurement: gene expression by in situ hybridization

High expression (58):
TIPRL, CCDC175, OR7C2, CTRC, KRT31, RABGAP1L, BMPER, PCDHB3, PHETA2, IQCK, WRN, SAP30BP, HCRT, FPR2, OXNAD1, OMD, PSTPIP2, OR6A2, OR1J1, SCIN, VSIG8, PGM5, FRMPD2, CETN1, IRF2,
IRF6, TPGS2, CAMK1D, TNNT1, MAGEB18, LRRC72, SQSTM1, NUP35, GJC1, TPRG1, HSF5, SURF6, PMCH, PNLIPRP2, SOCS6, WFDC5, C6orf15, EHF, ARHGEF26, ANKMY1, LY96, CEND1, EXTL3, LRRC38, ABHD16B,
ABHD12B, PEAK1, EIF4G1, SPATA4, ZFAT, CECR2, OR7A17, FHDC1

Low expression (113):
TATDN3 KBTBD12 DIPK2A PKD1L3 OR10S1 CLEC4A SLC22A1 FOXS1 MYO15A PRKCA KRT32 RAD51C SOX5 SLC6A14 GLOD5 LEP CRYGS HSD3B1 MED9 LEO1 LRRC52 FOXA3 HOXA6 ZNF627 SUSD3
P2RX2 HUNK PJVK SCN3A SH2D4A OR1D2 ARL14 GCNT2 STK17B SCGB3A2 RRAS MEIG1 KRT75 SPX CIMAP1C NUDCD2 CDKL4 ELF3 CIDEB OR13J1 PON3 TMEM231 MKRN2OS ASB5 DPP4
GPR156 DHRS9 PCDHB5 ASB10 PDE1C UBE2L6 C1orf52 SCN9A PILRB MRGPRG GPC2 INHBE ZFP82 GP9 MYO1A FAM169A PUDP GIPC2 GNAT2 RPGRIP1L ADAM18 DDIT4L FSCN3 HEBP2 CFAP65
RPL12 PSMG2 PEX11G PLA2G2D LIPH CDK5 GRK4 IL1A ACTL7B SLC7A13 TAS2R46 C2CD4A PATL1 MOB3A MMP27 TMTC3 LAT2 A1CF ELAPOR2 TOMM40 PKHD1 SLC16A3 WDR27 TACR2 NIPA2
OR2V2 CIB1 LRRC14B ZNF518A PCDHGB1 KDM2B KNTC1 OR56A4 SLC45A2 BCLAF3 ZNF182 FBXO24 LRRC43

Gene set: posteroventral part of alar p3
